# muscle cell projection membrane (GO:0036195)

Organism: Homo sapiens
Source: miEAA, GO Annotations indirect mature

microRNAs (32):
hsa-miR-98-5p, hsa-miR-1976, hsa-miR-4279, hsa-let-7c-5p, hsa-let-7a-5p, hsa-miR-6513-3p, hsa-miR-6778-3p, hsa-miR-6890-3p, hsa-miR-1304-3p, hsa-miR-610, hsa-let-7f-5p, hsa-miR-4284, hsa-let-7g-5p, hsa-miR-8062, hsa-let-7d-5p, hsa-miR-129-5p, hsa-miR-4458, hsa-let-7e-5p, hsa-miR-5586-5p, hsa-miR-6772-3p, hsa-miR-6727-3p, hsa-miR-3667-3p, hsa-miR-4722-3p, hsa-let-7b-5p, hsa-miR-149-5p,
hsa-miR-6747-3p, hsa-miR-4500, hsa-let-7i-5p, hsa-miR-5692a, hsa-miR-4268, hsa-miR-202-3p, hsa-miR-4448
